Relations of Homo sapiens OR4D11 in curated interaction databases, through Pathway Commons

OR4D11 interacts with CCNF (BioGRID) [PMID 36114006]; CFTR (BioGRID) [PMID 17110338].